# autosomal recessive intellectual developmental disorder 45

Organism: Rattus norvegicus
Source: Alliance of Genome Resources disease annotations
Evidence codes: IEA electronic annotation

An autosomal recessive intellectual developmental disorder that has material basis in homozygous mutation in the FBXO31 gene on chromosome 16q24.

Associated genes (1):
- Fbxo31 (F-box protein 31): implicated via orthology, IEA based on FBXO31 (Hsa)

Identifier: DOID:0081209
Synonyms: FBXO31-RELATED CONDITION; INTELLECTUAL DISABILITY, AUTOSOMAL RECESSIVE 45; mental retardation, autosomal recessive 45; MRT45
Parent terms: is a autosomal recessive intellectual developmental disorder
